TARS3 (Homo sapiens): relations recorded in curated interaction databases

TARS3 interacts with AARS1 (BioGRID) [PMID 26344197]; ABCF3 (BioGRID) [PMID 33961781]; AIMP1 (IntAct/BioGRID) [PMID 28514442, 33961781]; ALDH3B1 (IntAct/BioGRID) [PMID 28514442, 33961781]; ARPC3 (IntAct/BioGRID) [PMID 32296183]; ATF4 (IntAct/BioGRID) [PMID 32296183]; AURKB (IntAct/BioGRID) [PMID 32707033]; BATF3 (IntAct/BioGRID) [PMID 28514442, 33961781]; BBS7 (BioGRID) [PMID 33961781]; CCDC102B (IntAct/BioGRID) [PMID 28514442]; CCNB1 (IntAct/BioGRID) [PMID 26496610]; CFAP184 (BioGRID) [PMID 33961781]; CLEC12A (BioGRID) [PMID 26186194]; COMTD1 (BioGRID) [PMID 33961781]; COQ3 (BioGRID) [PMID 33961781]; CTCFL (BioGRID) [PMID 33961781]; DDRGK1 (BioGRID) [PMID 32807901]; DIO3 (BioGRID) [PMID 33961781]; DNA2 (IntAct/BioGRID) [PMID 28514442, 33961781]; DSCAM (IntAct) [PMID 35914814]; ECSIT (IntAct/BioGRID) [PMID 32296183]; EIF4E2 (IntAct/BioGRID) [PMID 28514442, 33961781]; EPRS1 (BioGRID) [PMID 26344197]; ETAA1 (IntAct/BioGRID) [PMID 26496610]; FARSB (BioGRID) [PMID 26344197].
TARS3 interacts with FERMT1 (IntAct/BioGRID) [PMID 28514442, 33961781]; GARS1 (BioGRID) [PMID 26344197]; GFPT2 (BioGRID) [PMID 26344197]; HSCB (IntAct/BioGRID) [PMID 28380382]; IARS1 (BioGRID) [PMID 33961781]; ING2 (IntAct/BioGRID) [PMID 28514442, 33961781]; IQCN (IntAct/BioGRID) [PMID 28514442, 33961781]; ITGB8 (BioGRID) [PMID 33961781]; JUN (IntAct) [PMID 25609649]; KARS1 (IntAct/BioGRID) [PMID 28514442, 33961781]; LARS1 (IntAct/BioGRID) [PMID 28514442, 33961781]; LGALS14 (IntAct/BioGRID) [PMID 32296183]; LIPH (BioGRID) [PMID 26186194]; MYC (IntAct/BioGRID) [PMID 26496610]; MYH7 (IntAct/BioGRID) [PMID 26496610]; NCBP2 (IntAct/BioGRID) [PMID 26496610]; NMI (IntAct/BioGRID) [PMID 26186194, 28514442, 33961781]; PLEKHA4 (BioGRID) [PMID 31091453]; PNMA2 (BioGRID) [PMID 33961781]; PRKAB1 (IntAct) [PMID 17353931]; PRKN (BioGRID) [PMID 35256949]; QARS1 (BioGRID) [PMID 33961781]; RARS1 (IntAct/BioGRID) [PMID 28514442, 33961781]; RASSF7 (IntAct/BioGRID) [PMID 26186194, 28514442, 33961781]; S100A2 (BioGRID) [PMID 33961781].
TARS3 interacts with SDCBP (IntAct/BioGRID) [PMID 26186194, 28514442, 33961781]; SLAIN2 (IntAct/BioGRID) [PMID 26496610]; SYNJ2BP (BioGRID) [PMID 33961781]; TARS1 (IntAct/BioGRID) [PMID 25416956, 32296183]; TARS2 (IntAct/BioGRID) [PMID 32296183]; THOC1 (IntAct/BioGRID) [PMID 26496610]; TRAF6 (IntAct) [PMID 17353931]; TRIM67 (BioGRID) [PMID 36215168]; VIRMA (BioGRID) [PMID 29507755].